Set: GOBP_POSITIVE_REGULATION_OF_FIBROBLAST_MIGRATION
Species: Mus musculus
Database: MSigDB 2026.2.Mm, GO biological process
Description: positive regulation of fibroblast migration
Exact source: GO:0010763

Members (21):
Acta2, Actr3, Ager, Akap12, Akt1, Bag4, Ddr2, Dmtn, Fgfr1, Itgb1, Itgb3, Mrtfa, Pak1, Pak3, Prkce, Ptk2, Slc8a1, Tgfb1, Thbs1, Tsc2, Uts2
